GO term: 18S rRNA (adenine(1779)-N(6)/adenine(1780)-N(6))-dimethyltransferase activity
Species: Danio rerio
Database: Gene Ontology annotations
Description: Catalysis of the reaction: 4 S-adenosyl-L-methionine + adenine(1779)/adenine(1780) in 18S rRNA = 4 S-adenosyl-L-homocysteine + N(6)-dimethyladenine(1779)/N(6)-dimethyladenine(1780) in 18S rRNA.
Identifier: GO:0052909
Parent terms: is a rRNA (adenine-N6,N6-)-dimethyltransferase activity
Aspect: molecular function
Evidence codes: IEA electronic annotation

Genes annotated directly (1):
- dimt1l (DIM1 dimethyladenosine transferase 1-like (S. cerevisiae)): enables, IEA
